Organism: Dictyostelium discoideum
Source: Gene Ontology annotations
Aspect: biological process
Evidence codes: IBA biological aspect of ancestor; IEA electronic annotation

Genes annotated directly (1):
- DDB_G0276895 (hypothetical protein): involved in, IEA

Genes annotated directly: involved in, IBA (10):
DDB_G0268126 DDB_G0274405 DDB_G0276213 DDB_G0282901 DDB_G0286365 DDB_G0289545 hbx5-1 hbx5-2 rvb1 rvb2

GO term: box C/D snoRNP assembly
The aggregation, arrangement and bonding together of proteins and a box C/D snoRNA to form a box C/D small nucleolar ribonucleoprotein (snoRNP) complex.
Identifier: GO:0000492
Synonyms: box C/D small nucleolar ribonucleoprotein complex assembly
Parent terms: is a small nucleolar ribonucleoprotein complex assembly
